Second trimester onset
Homo sapiens, Human Phenotype Ontology gene annotations

This term refers to a phenotypic feature that was first observed prior to birth during the second trimester, which comprises the range of gestational ages from 14 0/7 weeks to 27 6/7 (inclusive).

Identifier: HP:0034198
Parent terms: is a Fetal onset

Genes with this phenotype in their diseases (65):
- ACTA1 (actin alpha 1, skeletal muscle): congenital myopathy 2c, severe infantile, autosomal dominant (OMIM:620278, 1/1)
- ADGRG6 (adhesion G protein-coupled receptor G6): lethal congenital contracture syndrome 9 (OMIM:616503, 3/4)
- B4GAT1 (beta-1,4-glucuronyltransferase 1): muscular dystrophy-dystroglycanopathy (congenital with brain and eye anomalies), type A13 (OMIM:615287, 4/4)
- BICD2 (BICD cargo adaptor 2): spinal muscular atrophy, lower extremity-predominant, 2b, prenatal onset, autosomal dominant (OMIM:618291, 1/2)
- BMPER (BMP binding endothelial regulator): diaphanospondylodysostosis (OMIM:608022, 1/3)
- BRD4 (bromodomain containing 4): Cornelia de Lange syndrome 6 (OMIM:620568, 1/14)
- CCDC88C (coiled-coil and HOOK domain protein 88C): hydrocephalus, nonsyndromic, autosomal recessive 1 (OMIM:236600, 2/2)
- COASY (Coenzyme A synthase): pontocerebellar hypoplasia, type 12 (OMIM:618266, 4/4)
- COL2A1 (collagen type II alpha 1 chain): achondrogenesis type II (OMIM:200610, 1/1)
- CREB3L1 (cAMP responsive element binding protein 3 like 1): osteogenesis imperfecta type 16 (OMIM:616229, 3/3)
- DEPDC5 (DEP domain containing 5, GATOR1 subcomplex subunit): developmental and epileptic encephalopathy 111 (OMIM:620504, 1/8)
- DST (dystonin): lethal congenital contracture syndrome 12 (OMIM:621511, 1/1)
- EMILIN1 (elastin microfibril interfacer 1): arterial tortuosity-bone fragility syndrome (OMIM:620908, 1/6)
- ERCC5 (ERCC excision repair 5, endonuclease): cerebrooculofacioskeletal syndrome 3 (OMIM:616570, 5/5)
- ESAM (endothelial cell adhesion molecule): neurodevelopmental disorder with intracranial hemorrhage, seizures, and spasticity (OMIM:620371, 2/13)
- EXOC3L2 (exocyst complex component 3 like 2): brain malformation renal syndrome (OMIM:620943, 4/5)
- FAAP100 (FA core complex associated protein 100): Fanconi anemia complementation group X (OMIM:621258, 1/4)
- FGFR3 (fibroblast growth factor receptor 3): thanatophoric dysplasia type 2 (OMIM:187601, 4/5)
- FH (fumarate hydratase): fumaric aciduria (OMIM:606812, 2/2)
- GFRA1 (GDNF family receptor alpha 1): renal hypodysplasia/aplasia 4 (OMIM:619887, 1/2)
- GRIP1 (glutamate receptor interacting protein 1): Fraser syndrome 3 (OMIM:617667, 3/3)
- IARS1 (isoleucyl-tRNA synthetase 1): growth retardation, intellectual developmental disorder, hypotonia, and hepatopathy (OMIM:617093, 1/1)
- IFNG (interferon gamma): tuberous sclerosis 2 (OMIM:613254, 1/1)
- KCNK3 (potassium two pore domain channel subfamily K member 3): developmental delay with sleep apnea (OMIM:621402, 1/9)
- KDM6A (lysine demethylase 6A): Kabuki syndrome 1 (OMIM:147920, 2/2)
- KIF14 (kinesin family member 14): lethal fetal cerebrorenogenitourinary agenesis/hypoplasia syndrome (OMIM:616258, 2/2); microcephaly 20, primary, autosomal recessive (OMIM:617914, 2/8)
- KMT2D (lysine methyltransferase 2D): choanal atresia-athelia-hypothyroidism-delayed puberty-short stature syndrome (OMIM:620186, 1/9); Kabuki syndrome 1 (OMIM:147920, 2/2)
- L1CAM (L1 cell adhesion molecule): X-linked complicated corpus callosum dysgenesis (OMIM:304100, 2/2)
- LDB3 (LIM domain binding 3): cardiomyopathy, dilated, 2l (OMIM:621237, 1/4)
- LMOD1 (leiomodin 1): megacystis-microcolon-intestinal hypoperistalsis syndrome 3 (OMIM:619362, 1/1)
- MDFIC (MyoD family inhibitor domain containing): lymphatic malformation 12 (OMIM:620014, 3/7)
- MED16 (mediator complex subunit 16): Guillouet-Gordon syndrome (OMIM:621220, 1/18)
- MKS1 (MKS transition zone complex subunit 1): Meckel syndrome, type 1 (OMIM:249000, 4/4)
- MYRF (myelin regulatory factor): cardiac-urogenital syndrome (OMIM:618280, 2/2)
- NDUFB7 (NADH:ubiquinone oxidoreductase subunit B7): mitochondrial complex I deficiency, nuclear type 39 (OMIM:620135, 1/1)
- NEK8 (NIMA related kinase 8): renal-hepatic-pancreatic dysplasia 2 (OMIM:615415, 3/3)
- NEXN (nexilin F-actin binding protein): autosomal recessive dilated cardiomyopathy 2M (OMIM:621261, 4/5)
- NOS3 (nitric oxide synthase 3): Moyamoya Disease 8 (OMIM:621469, 1/2)
- NUP88 (nucleoporin 88): fetal akinesia deformation sequence 4 (OMIM:618393, 5/5)
- PLXND1 (plexin D1): congenital heart defects, multiple types, 9 (OMIM:620294, 2/3)
- PPIB (peptidylprolyl isomerase B): osteogenesis imperfecta type 9 (OMIM:259440, 4/4)
- RAB34 (RAB34, member RAS oncogene family): orofaciodigital syndrome 20 (OMIM:620718, 4/4)
- RECQL4 (RecQ like helicase 4): Baller-Gerold syndrome (OMIM:218600, 1/6)
- RMRP (RNA component of mitochondrial RNA processing endoribonuclease): anauxetic dysplasia 1 (OMIM:607095, 1/2)
- ROBO1 (roundabout guidance receptor 1): neurooculorenal syndrome (OMIM:620305, 2/3)
- SC5D (sterol-C5-desaturase): lathosterolosis (OMIM:607330, 1/2)
- SCN4A (sodium voltage-gated channel alpha subunit 4): congenital myopathy 22B (OMIM:620369, 5/10)
- SCN5A (sodium voltage-gated channel alpha subunit 5): long QT syndrome 3 (OMIM:603830, 1/1)
- SIN3A (SIN3 transcription regulator family member A): chromosome 15q24 deletion syndrome (OMIM:613406, 2/10)
- SLC25A19 (solute carrier family 25 member 19): Amish lethal microcephaly (OMIM:607196, 1/1)
- SNAPIN (SNAP associated protein): neurodevelopmental disorder with structural brain abnormalities and craniofacial abnormalities (OMIM:621393, 2/5)
- SRPK3 (SRSF protein kinase 3): intellectual developmental disorder, X-linked 114 (OMIM:301134, 1/8)
- STRA6 (signaling receptor and transporter of retinol STRA6): microphthalmia, syndromic 9 (OMIM:601186, 1/3)
- TBC1D32 (TBC1 domain family member 32): Alsahan-Harris syndrome (OMIM:621307, 4/5)
- TBX5 (T-box transcription factor 5): Holt-Oram syndrome (OMIM:142900, 1/2)
- TBXT (T-box transcription factor T): sacral agenesis-abnormal ossification of the vertebral bodies-persistent notochordal canal syndrome (OMIM:615709, 1/3)
- TCTN3 (tectonic family member 3): Joubert syndrome 18 (OMIM:614815, 6/8)
- THOC2 (THO complex subunit 2): arthrogryposis multiplex congenita-7, X-linked (OMIM:301127, 2/2)
- THSD1 (thrombospondin type 1 domain containing 1): lymphatic malformation 13 (OMIM:620244, 4/4)
- TRIP11 (thyroid hormone receptor interactor 11): achondrogenesis type IA (OMIM:200600, 1/1)
- TSC2 (TSC complex subunit 2): tuberous sclerosis 2 (OMIM:613254, 1/1)
- TXNDC15 (thioredoxin domain containing 15): meckel syndrome 14 (OMIM:619879, 1/1)
- WT1 (WT1 transcription factor): Denys-Drash syndrome (OMIM:194080, 1/1)
- ZFPM2 (zinc finger protein, FOG family member 2): diaphragmatic hernia 3 (OMIM:610187, 3/3)
- ZRSR2 (zinc finger CCCH-type, RNA binding motif and serine/arginine rich 2): orofaciodigital syndrome 21 (OMIM:301132, 2/8)
